Gene list: Afferent Arteriole Endothelial Cell (id:39)
Species: Homo sapiens
Database: Enrichr library HuBMAP ASCT plus B augmented w RNAseq Coexpression
Set type: marker genes of a cell type
Resource: https://hubmapconsortium.github.io/ccf-asct-reporter/

Genes (102):
- EFEMP1 (EGF-like fibulin extracellular matrix protein 1)
- FAT4 (FAT atypical cadherin 4)
- FBLN5 (fibulin 5)
- AXL (AXL receptor tyrosine kinase)
- COL5A1 (collagen type V alpha 1 chain)
- AFAP1L1 (actin filament associated protein 1 like 1)
- DCN (decorin)
- EGFR (epidermal growth factor receptor)
- NTN4 (netrin 4)
- CDH11 (cadherin 11)
- CCDC80 (coiled-coil domain containing 80)
- SVEP1 (sushi, von Willebrand factor type A, EGF and pentraxin domain containing 1)
- ITGBL1 (integrin subunit beta like 1)
- LOX (lysyl oxidase)
- FAP (fibroblast activation protein alpha)
- PALLD (palladin, cytoskeletal associated protein)
- EDNRA (endothelin receptor type A)
- CAV1 (caveolin 1)
- BICC1 (BicC family RNA binding protein 1)
- C1R (complement C1r)
- VEGFC (vascular endothelial growth factor C)
- ADAMTSL1 (ADAMTS like 1)
- LUM (lumican)
- COL4A2 (collagen type IV alpha 2 chain)
- C1S (complement C1s)
- COL12A1 (collagen type XII alpha 1 chain)
- PTPN21 (protein tyrosine phosphatase non-receptor type 21)
- SERPINE2 (serpin family E member 2)
- PRRX1 (paired related homeobox 1)
- EHD2 (EH domain containing 2)
- COL1A1 (collagen type I alpha 1 chain)
- COL4A1 (collagen type IV alpha 1 chain)
- FAM114A1 (family with sequence similarity 114 member A1)
- LAMA4 (laminin subunit alpha 4)
- ADAMTS6 (ADAM metallopeptidase with thrombospondin type 1 motif 6)
- BGN (biglycan)
- LAMB1 (laminin subunit beta 1)
- GNG12 (G protein subunit gamma 12)
- COL5A2 (collagen type V alpha 2 chain)
- TM4SF1 (transmembrane 4 L six family member 1)
- S100A16 (S100 calcium binding protein A16)
- FBN1 (fibrillin 1)
- PLS3 (plastin 3)
- PLAT (plasminogen activator, tissue type)
- MEDAG (mesenteric estrogen dependent adipogenesis)
- HTRA1 (HtrA serine peptidase 1)
- MCAM (melanoma cell adhesion molecule)
- CALD1 (caldesmon 1)
- PARVA (parvin alpha)
- HSPG2 (heparan sulfate proteoglycan 2)
- OSMR (oncostatin M receptor)
- ADGRL4 (adhesion G protein-coupled receptor L4)
- GJA5 (gap junction protein alpha 5)
- DDR2 (discoidin domain receptor tyrosine kinase 2)
- PLOD2 (procollagen-lysine,2-oxoglutarate 5-dioxygenase 2)
- LTBP2 (latent transforming growth factor beta binding protein 2)
- TNS2 (tensin 2)
- FERMT2 (FERM domain containing kindlin 2)
- CHST3 (carbohydrate sulfotransferase 3)
- GJA1 (gap junction protein alpha 1)
- C1QTNF5 (C1q and TNF related 5)
- COL3A1 (collagen type III alpha 1 chain)
- WWTR1 (WW domain containing transcription regulator 1)
- CAV2 (caveolin 2)
- TPM1 (tropomyosin 1)
- POSTN (periostin)
- ANTXR1 (ANTXR cell adhesion molecule 1)
- PALMD (palmdelphin)
- SNAI2 (snail family transcriptional repressor 2)
- C1QTNF1 (C1q and TNF related 1)
- ANGPTL2 (angiopoietin like 2)
- TEK (TEK receptor tyrosine kinase)
- ISLR (immunoglobulin superfamily containing leucine rich repeat)
- AMOTL2 (angiomotin like 2)
- TIMP3 (TIMP metallopeptidase inhibitor 3)
- SCARA3 (scavenger receptor class A member 3)
- SRPX2 (sushi repeat containing protein X-linked 2)
- PAPPA (pappalysin 1)
- CRIM1 (cysteine rich transmembrane BMP regulator 1)
- PTPRM (protein tyrosine phosphatase receptor type M)
- FSTL1 (follistatin like 1)
- SRPX (sushi repeat containing protein X-linked)
- SYDE1 (synapse defective Rho GTPase activating protein 1)
- COL16A1 (collagen type XVI alpha 1 chain)
- TMEM47 (transmembrane protein 47)
- MMP2 (matrix metallopeptidase 2)
- LAMA2 (laminin subunit alpha 2)
- UACA (uveal autoantigen with coiled-coil domains and ankyrin repeats)
- PPP1R3C (protein phosphatase 1 regulatory subunit 3C)
- CNN3 (calponin 3)
- COL1A2 (collagen type I alpha 2 chain)
- SH3D19 (SH3 domain containing 19)
- CRYAB (crystallin alpha B)
- FKBP9 (FKBP prolyl isomerase 9)
- PLSCR4 (phospholipid scramblase 4)
- DKK3 (dickkopf Wnt signaling pathway inhibitor 3)
- SYNC (syncoilin, intermediate filament protein)
- FIBIN (fin bud initiation factor homolog)
- YAP1 (Yes1 associated transcriptional regulator)
- RBMS3 (RNA binding motif single stranded interacting protein 3)
- NNMT (nicotinamide N-methyltransferase)
- FN1 (fibronectin 1)
